Organism: Homo sapiens
Source: Harmonizome dataset GO Biological Process Annotations 2023
Set type: biological process
Association: gene-biological process associations from curated gene annotations
Measurement: association by literature curation

Genes (9):
BBS2, BBS4, LEP, LEPR, MKKS, MT3, SIRT1, STAT3, UGCG

Set: leptin-mediated signaling pathway
A series of molecular signals initiated by the binding of leptin to a receptor on the surface of a cell, and ending with regulation of a downstream cellular process, e.g. transcription. Leptin is a hormone manufactured primarily in the adipocytes of white adipose tissue, and the level of circulating leptin is directly proportional to the total amount of fat in the body. (Gene Ontology, GO_0033210)
Link: http://amigo.geneontology.org/amigo/term/GO_0033210
